Organism: Homo sapiens
Source: Harmonizome dataset CTD Gene-Chemical Interactions
Set type: chemical
Association: gene-chemical associations by manual literature curation
Measurement: association by literature curation

Genes (20):
AKT1, APP, BAX, BCL2, BID, CASP2, CASP3, CASP7, CASP8, CASP9, CFLAR, PARP1, PRKD1, PTK2, RIPK1, RPS6KB1, SCG3, SP1, TLN1, TNFSF10

Set: benzyloxycarbonyl-valyl-alanyl-aspartic acid
Link: http://ctdbase.org/detail.go?type=chem&acc=C517629
